Organism: Homo sapiens
Source: Harmonizome dataset GlyGen Glycosylated Proteins
Set type: glycan
Association: protein-ligand (chemical) associations curated from protein association studies
Measurement: association by literature curation

Genes (37):
FGA, APCS, IGHA1, ORM2, ITGA5, ALPI, CD40LG, PTPRC, IGHG1, EPO, CD4, TFRC, F3, CGB3, VWF, FGG, F10, IFNG, AFP, SERPINA1, LCAT, MMP1, IGHG4, CD59, IGHG2,
CGA, FGB, PSAP, JCHAIN, NAGA, REN, ITGB1, IGHG3, CEL, SELL, FN1, PLG

Gene list: G36191CD
Link: https://glygen.org/glycan/G36191CD
